GO term: negative regulation of ectoderm development
Species: Mus musculus
Database: Gene Ontology annotations
Description: Any process that stops, prevents or reduces the frequency, rate or extent of ectoderm development.
Identifier: GO:2000384
Parent terms: is a negative regulation of developmental process; is a regulation of ectoderm development
Regulates: negatively regulates ectoderm development
Aspect: biological process
Evidence codes: IMP mutant phenotype

Genes annotated directly (2):
- Tpt1 (tumor protein, translationally-controlled 1): involved in, IMP PMID:21076177
- Sall1 (spalt like transcription factor 1): involved in, IMP PMID:21062744
